# PD229895

Organism: Homo sapiens
Source: Probes & Drugs

Targets (6):
- ALDH1A1 (aldehyde dehydrogenase 1 family member A1): biochemical pActivity 4.4
- FFP: biochemical pActivity 4.5
- KMT2A (lysine methyltransferase 2A): biochemical pActivity 4.45
- MAPT (microtubule associated protein tau): biochemical pActivity 5.05
- MEN1 (menin 1): biochemical pActivity 4.45
- TGR: biochemical pActivity 6.35
